Organism: Homo sapiens
Source: miEAA, miRPathDB GO Biological process mature

microRNAs (3):
hsa-miR-26a-5p hsa-miR-302a-5p hsa-miR-6509-5p

microRNA set: calcium ion export across plasma membrane
